GO term: lysophosphatidic acid phosphatase activity
Species: Bos taurus
Database: Gene Ontology annotations
Description: Catalysis of the reaction: lysophosphatidic acid + H2O = phosphate + monoacylglycerol.
Identifier: GO:0052642
Synonyms: 1-acyl-sn-glycerol 3-phosphatase activity; 2-lysophosphatidate phosphatase activity; LPA phosphatase activity; lysophosphatidate phosphatase activity
Parent terms: is a phosphatase activity
Aspect: molecular function
Evidence codes: IBA biological aspect of ancestor; IEA electronic annotation; ISS sequence or structural similarity

Genes annotated directly (4):
- ACP3 (acid phosphatase 3): enables, ISS; IEA
- ACP6 (acid phosphatase 6, lysophosphatidic): enables, IEA; ISS; IBA
- PLPP1 (phospholipid phosphatase 1): enables, IEA
- PLPP6 (phospholipid phosphatase 6): enables, ISS; IEA
